# GO0017110 nucleoside diphosphatase activity

Organism: Mus musculus
Source: miEAA, miRWalk GO mature

microRNAs (12):
- mmu-miR-149-5p
- mmu-miR-124-3p
- mmu-miR-24-3p
- mmu-miR-362-5p
- mmu-miR-181a-5p
- mmu-miR-7b-5p
- mmu-miR-26a-5p
- mmu-miR-19b-3p
- mmu-miR-17-5p
- mmu-miR-758-3p
- mmu-miR-15a-5p
- mmu-miR-125b-5p
